negative regulation of inhibitory synapse assembly
Gallus gallus, Gene Ontology annotations

Any process that stops, prevents or reduces the frequency, rate or extent of inhibitory synapse assembly.

Identifier: GO:1905703
Synonyms: down regulation of inhibitory synapse assembly; down regulation of inhibitory synapse formation; down-regulation of inhibitory synapse assembly; down-regulation of inhibitory synapse formation; downregulation of inhibitory synapse assembly; downregulation of inhibitory synapse formation
Parent terms: is a negative regulation of synapse assembly; is a regulation of inhibitory synapse assembly
Regulates: negatively regulates inhibitory synapse assembly
Aspect: biological process
Evidence codes: IEA electronic annotation

Genes annotated directly (1):
- CBLN1 (cerebellin 1 precursor): involved in, IEA
